Organism: Mus musculus
Source: Mouse Genome Informatics, Mammalian Phenotype annotations of single-gene genotypes

Genes whose perturbation gives this phenotype (4):
- Adtrp (androgen dependent TFPI regulating protein): Adtrp<tm1.1Clu>/Adtrp<tm1.1Clu> PMID:30571485
- C1galt1 (core 1 synthase, glycoprotein-N-acetylgalactosamine 3-beta-galactosyltransferase, 1): C1galt1<tm1Rpmc>/C1galt1<tm1Rpmc> PMID:14745002
- Lama4 (laminin, alpha 4): Lama4<tm1Ktry>/Lama4<tm1Ktry> PMID:11809810; Lama4<tm1Ktry>/Lama4<tm1Ktry> PMID:16204254
- Vegfa (vascular endothelial growth factor A): Vegfa<tm1Pec>/Vegfa<tm1Pec> PMID:10229225

Further genes annotated to more specific terms (10):
Itga3, Col4a1, Pdgfb, Nphs2, Apoe, Foxc2, urehr1, Crim1, Fbln1, Col4a5

Phenotype: dilated capillary
stretched or widened aperture of the luminal space of one or more of the small branching blood vessels that form a network between the arterioles and venules
Identifier: MP:0020326
Synonyms: capillary dilation; dilated capillaries
Parent terms: is a abnormal capillary morphology; is a dilated vasculature
Child terms with annotated genes: dilated glomerular capillary (10)
